GO term: thiamine diphosphokinase activity
Species: Caenorhabditis elegans
Database: Gene Ontology annotations
Description: Catalysis of the reaction: ATP + thiamine = AMP + thiamine diphosphate.
Identifier: GO:0004788
Synonyms: thiamin diphosphokinase activity; thiamin pyrophosphokinase activity; thiamine pyrophosphokinase activity
Parent terms: is a diphosphotransferase activity
Aspect: molecular function
Evidence codes: IBA biological aspect of ancestor; IEA electronic annotation

Genes annotated directly (1):
- tpk-1 (thiamine pyrophosphokinase 1): enables, IEA; IBA
